increased mannose binding
Schizosaccharomyces pombe, PomBase single-locus phenotype annotations

A molecular function phenotype in which occurrence of mannose binding by a gene product (usually a protein) in a mutant is increased. The affected gene product may be encoded by the mutated gene, or by a different gene.

Identifier: FYPO:0002248
Parent terms: is a abnormal monosaccharide binding

Genes whose perturbation gives this phenotype (1):
- hxk1 (hexokinase 1): hxk1-S213N (amino_acid_mutation, Not assayed or wild type, Substance quantification) PMID:9790975
